Organism: Aspergillus nidulans FGSC A4
Source: Gene Ontology annotations
Aspect: molecular function
Evidence codes: IEA electronic annotation

Genes annotated directly (2):
- ANIA_03037 (putative carboxylesterase): enables, IEA
- ANIA_09130: enables, IEA

GO term: cholinesterase activity
Catalysis of the reaction: an acylcholine + H2O = choline + a carboxylic acid anion.
Identifier: GO:0004104
Parent terms: is a carboxylic ester hydrolase activity
